GO term: U11/U12 snRNP
Species: Homo sapiens
Database: Gene Ontology annotations
Description: A ribonucleoprotein complex that is formed by the association of the U11 and U12 small nuclear ribonucleoproteins.
Identifier: GO:0034693
Synonyms: snRNP U11/U12
Parent terms: is a spliceosomal snRNP complex
Aspect: cellular component
Evidence codes: IDA direct assay; IEA electronic annotation; IPI physical interaction

Genes annotated directly (21):
- RNPC3 (RNA binding region (RNP1, RRM) containing 3): part of, IPI PMID:15780942
- SNRPD2 (small nuclear ribonucleoprotein D2 polypeptide): part of, IPI PMID:15780942; IEA
- SNRPG (small nuclear ribonucleoprotein polypeptide G): part of, IPI PMID:15780942
- PDCD7 (programmed cell death 7): part of, IPI PMID:15780942
- SF3B6 (splicing factor 3b subunit 6): part of, IPI PMID:15780942
- SF3B4 (splicing factor 3b subunit 4): part of, IPI PMID:15780942
- ZCRB1 (zinc finger CCHC-type and RNA binding motif containing 1): part of, IPI PMID:15780942
- SF3B5 (splicing factor 3b subunit 5): part of, IPI PMID:15780942
- SNRPD1 (small nuclear ribonucleoprotein D1 polypeptide): part of, IPI PMID:15780942
- SF3B3 (splicing factor 3b subunit 3): part of, IPI PMID:15780942
- SNRNP48 (small nuclear ribonucleoprotein U11/U12 subunit 48): part of, IPI PMID:15780942
- SNRPF (small nuclear ribonucleoprotein polypeptide F): part of, IPI PMID:15780942
- SF3B2 (splicing factor 3b subunit 2): part of, IPI PMID:15780942
- SF3B1 (splicing factor 3b subunit 1): part of, IDA PMID:11252167; IPI PMID:15780942
- SNRNP25 (small nuclear ribonucleoprotein U11/U12 subunit 25): part of, IPI PMID:15780942
- SNRPD3 (small nuclear ribonucleoprotein D3 polypeptide): part of, IPI PMID:15780942
- ZRSR2 (zinc finger CCCH-type, RNA binding motif and serine/arginine rich 2): part of, IPI PMID:15780942
- SNRPE (small nuclear ribonucleoprotein polypeptide E): part of, IPI PMID:15780942
- SNRNP35 (small nuclear ribonucleoprotein U11/U12 subunit 35): part of, IPI PMID:15780942
- SNRPB (small nuclear ribonucleoprotein polypeptides B and B1): part of, IPI PMID:15780942
- ZMAT5 (zinc finger matrin-type 5): part of, IPI PMID:15780942
